Relations of Homo sapiens TRIP10 in curated interaction databases, through Pathway Commons

TRIP10 interacts with ABI1 (IntAct/BioGRID) [PMID 32296183]; ABL2 (IntAct/DIP/BioGRID) [PMID 18330356, 32296183]; ADAM8 (IntAct) [PMID 25825872]; AHR (BioGRID) [PMID 33961781]; AKAP9 (BioGRID/HPRD) [PMID 15047863]; ANKRD49 (BioGRID) [PMID 33961781]; AP1B1 (BioGRID) [PMID 22863883]; AP1G1 (BioGRID) [PMID 22863883]; ARHGAP12 (IntAct/BioGRID) [PMID 25416956, 32296183]; ARHGAP17 (IntAct/BioGRID/HPRD) [PMID 11431473, 25416956, 32296183]; ARHGAP44 (IntAct/BioGRID) [PMID 25416956, 28514442, 32203420, 33961781]; ASAP1 (BioGRID) [PMID 19041431]; ATG16L1 (BioGRID) [PMID 37689310]; ATP5PB (BioGRID) [PMID 33961781]; BAG6 (IntAct/BioGRID) [PMID 26496610]; BBS1 (BioGRID) [PMID 33961781]; C8orf76 (BioGRID) [PMID 33961781]; CAPRIN1 (BioGRID) [PMID 35831314]; CCL18 (BioGRID) [PMID 33961781]; CDC42 (IntAct/BioGRID/HPRD) [PMID 9210375, 10713100, 12456510, 31478661]; CES2 (BioGRID) [PMID 33961781]; COPA (BioGRID) [PMID 26344197]; COPB2 (BioGRID) [PMID 26344197]; COPE (BioGRID) [PMID 26344197]; CREBBP (HPRD) [PMID 15752756].
TRIP10 interacts with CTNNB1 (HPRD) [PMID 16343437]; CYFIP1 (BioGRID) [PMID 26344197]; DAAM1 (IntAct) [PMID 16630611]; DNAJB6 (BioGRID) [PMID 33961781]; DNM2 (BioGRID) [PMID 16418535, 19041431]; DOT1L (BioGRID) [PMID 35850772]; DTX3 (IntAct/BioGRID) [PMID 32296183]; EFTUD2 (BioGRID) [PMID 28515276]; ENTREP3 (IntAct/BioGRID) [PMID 28514442]; FASLG (IntAct) [PMID 16318909]; FNBP1 (IntAct) [PMID 18329367]; GRM4 (IntAct) [PMID 26751515]; HMGA1 (IntAct/BioGRID) [PMID 30021884]; HNRNPU (BioGRID) [PMID 26344197]; HOXC11 (IntAct/BioGRID) [PMID 32296183]; HSPA1A (BioGRID) [PMID 32687490]; HSPA1B (BioGRID) [PMID 32687490]; HSPA7 (BioGRID) [PMID 32687490]; HTT (BIND/IntAct/BioGRID/HPRD) [PMID 12604778, 32814053]; INPP5D (BioGRID) [PMID 19041431]; INTS9 (BioGRID) [PMID 22863883]; JRK (IntAct/BioGRID) [PMID 32296183]; KDM4B (BioGRID) [PMID 33961781]; KRT10 (BioGRID) [PMID 7776974]; LRRC31 (IntAct/BioGRID) [PMID 28514442, 33961781].
TRIP10 interacts with LYN (IntAct/HPRD) [PMID 12456510]; MCM4 (BioGRID) [PMID 26344197]; MED17 (BioGRID) [PMID 33961781]; MEN1 (BioGRID) [PMID 35850772]; MEOX1 (IntAct/BioGRID) [PMID 32296183]; MEOX2 (BioGRID) [PMID 32296183]; MRPL42 (BioGRID) [PMID 33961781]; NKX2-5 (IntAct/BioGRID) [PMID 32296183]; NPLOC4 (BioGRID) [PMID 26389662]; OSBPL11 (BioGRID) [PMID 22863883]; OSCAR (BioGRID) [PMID 33961781]; PACSIN2 (BioGRID) [PMID 35831314]; PAX6 (IntAct/BioGRID) [PMID 32296183]; PDE6G (HPRD) [PMID 14502124]; POLD1 (BioGRID) [PMID 22863883]; POLR1A (BioGRID) [PMID 26344197]; POT1 (IntAct/BioGRID) [PMID 21044950]; PRKACA (BioGRID) [PMID 15047863]; PRP4K (BioGRID) [PMID 35831314]; RAB3GAP2 (BioGRID) [PMID 35831314]; RHOC (IntAct) [PMID 16630611]; RHOJ (IntAct/BioGRID) [PMID 25416956]; RHOQ (BioGRID/HPRD) [PMID 12242347]; RIN1 (IntAct/BioGRID) [PMID 32296183]; RXRA (HPRD) [PMID 7776974].
TRIP10 interacts with SAMD1 (IntAct/BioGRID) [PMID 26496610]; SBK1 (BioGRID) [PMID 19041431]; SF3A1 (BioGRID) [PMID 26344197]; SF3A2 (IntAct/BioGRID) [PMID 32296183]; SH3BP1 (IntAct/BioGRID) [PMID 25416956, 32296183]; SHANK3 (IntAct/BioGRID) [PMID 21653829]; SIGLEC5 (IntAct/BioGRID) [PMID 28514442, 33961781]; SIRT6 (BioGRID) [PMID 34244565]; SMAD4 (BioGRID) [PMID 31932471]; SMARCC2 (BioGRID) [PMID 35831314]; SMARCE1 (IntAct/BioGRID) [PMID 25416956, 32296183]; SMURF1 (BioGRID) [PMID 20804422]; SNIP1 (BioGRID) [PMID 35945219]; SNX24 (BioGRID) [PMID 33961781]; SRC (HPRD) [PMID 12456510]; STAT3 (BioGRID) [PMID 15163742]; TBC1D2 (BioGRID) [PMID 22863883]; TERF1 (IntAct/BioGRID) [PMID 21044950]; THAP1 (IntAct/BioGRID) [PMID 32296183]; THRB (HPRD) [PMID 7776974]; TINF2 (IntAct/BioGRID) [PMID 21044950]; TRIM28 (BioGRID) [PMID 29955894]; TRIM67 (BioGRID) [PMID 36215168]; TSEN2 (BioGRID) [PMID 22863883]; TSR1 (BioGRID) [PMID 35831314].
TRIP10 interacts with TYW3 (BioGRID) [PMID 33961781]; UPF2 (BioGRID) [PMID 26344197]; UTF1 (IntAct/BioGRID) [PMID 32296183]; VCP (BioGRID) [PMID 35831314]; WAS (BIND/BioGRID/HPRD) [PMID 10713100, 21516116]; WASF1 (IntAct/BioGRID) [PMID 25416956, 26344197, 32296183]; WASL (IntAct/BioGRID) [PMID 16418535, 20940394, 26344197, 32296183]; WBP11 (IntAct/BioGRID/HPRD) [PMID 16189514]; WDR44 (BioGRID) [PMID 22863883]; WIF1 (BioGRID) [PMID 33961781]; WWP2 (BioGRID) [PMID 35331737]; ZBTB7B (IntAct/BioGRID) [PMID 32296183]; ZDHHC17 (IntAct/BioGRID) [PMID 24705354].